Gene list: tcf7l2
Organism: Homo sapiens
Source: Harmonizome dataset GeneRIF Biological Term Annotations
Set type: biological term
Association: gene-biological term associations from literature-supported statements describing functions of genes
Measurement: association by literature curation
transcription factor 7-like 2 (T-cell specific, HMG-box). This gene encodes a high mobility group (HMG) box-containing transcription factor that plays a key role in the Wnt signaling pathway. The protein has been implicated in blood glucose homeostasis. Genetic variants of this gene are associated with increased risk of type 2 diabetes. Several transcript variants encoding multiple different isoforms have been found for this gene.[provided by RefSeq, Oct 2010] (NCBI Entrez Gene Database, 6934)

Genes (38):
ADIPOQ, AXIN1, AXIN2, CCAT2, CCND1, CDKAL1, CDKN2A, CDKN2B, CTSB, CXCR4, ENPP1, FAM241A, FOXA2, FTO, GATA3, GCG, GHSR, GIPR, GLP1R, HHEX, HNF4A, IGF2BP2, KCNJ11, MUC1, MYC,
NEUROG3, POU5F1B, PPARG, PPARGC1A, PTPN13, RPL21P7, RXRA, SLC30A8, SPINK1, TCF7L2, THADA, WNT16, WWC1
